Organism: Dictyostelium discoideum
Source: Gene Ontology annotations
Aspect: molecular function
Evidence codes: IBA biological aspect of ancestor; IEA electronic annotation

Genes annotated directly (3):
- mdhA: enables, IEA; IBA
- mdhC: enables, IEA; IBA
- mdhB: enables, IEA; IBA

GO term: L-malate dehydrogenase (NAD+) activity
Catalysis of the reaction: (S)-malate + NAD+ = oxaloacetate + NADH + H+.
Identifier: GO:0030060
Synonyms: NAD-L-malate dehydrogenase activity
Parent terms: is a malate dehydrogenase activity; is a oxidoreductase activity, acting on the CH-OH group of donors, NAD or NADP as acceptor
